Organism: Drosophila melanogaster
Source: Gene Ontology annotations
Aspect: cellular component
Further genes annotated only to more specific terms: 444
Evidence codes: IBA biological aspect of ancestor; IDA direct assay; IEA electronic annotation; ISS sequence or structural similarity

Genes annotated directly (17):
- slo (slowpoke): located in, IDA PMID:17369364
- Pdfr (Pigment-dispersing factor receptor): located in, IDA PMID:17369364
- stai (stathmin): is active in, IBA | located in, IEA
- Fas2 (Fasciclin 2): located in, IDA PMID:17646657
- Sarm (Sterile alpha and Armadillo motif): located in, IDA PMID:22678360
- psidin (phagocyte signaling impaired): located in, IDA PMID:23152593
- Eaat1 (Excitatory amino acid transporter 1): located in, IDA PMID:15062101
- Pka-C1 (Protein kinase, cAMP-dependent, catalytic subunit 1): located in, IDA PMID:22140564
- Gld2 (GLD2 poly(A) polymerase): located in, IDA PMID:18780789
- Dscam1 (Down syndrome cell adhesion molecule 1): located in, IDA PMID:19211897; IEA
- Fbxl4 (F box and leucine-rich-repeat gene 4): located in, IDA PMID:29174887
- Pdf (Pigment-dispersing factor): located in, IDA PMID:29174887
- Fmr1 (Fragile X messenger ribonucleoprotein 1): is active in, IBA | located in, IEA
- dlg1 (discs large 1): is active in, IBA | located in, IEA
- unc-13 (unc-13): located in, ISS
- chic (chickadee): located in, IDA PMID:24656828
- sn (singed): located in, IDA PMID:22764047

Genes annotated directly: is active in, IBA (49):
- amon (amontillado)
- Ank (Ankyrin)
- Appl (beta amyloid protein precursor-like)
- AstA-R1 (Allatostatin A receptor 1)
- AstC-R1 (Allatostatin C receptor 1)
- AstC-R2 (Allatostatin C receptor 2)
- Ca-alpha1T (Ca[2+]-channel protein alpha[[1]] subunit T)
- CG14340 (uncharacterized protein)
- CG15312 (uncharacterized protein)
- CG33543 (uncharacterized protein)
- CG42450 (uncharacterized protein)
- CG6805 (uncharacterized protein)
- CG9784 (uncharacterized protein)
- ChAT (Choline acetyltransferase)
- Cyfip (Cytoplasmic FMR1 interacting protein)
- dcma (decima)
- DIP-alpha (Dpr-interacting protein alpha)
- DIP-beta (Dpr-interacting protein beta)
- DIP-delta (Dpr-interacting protein delta)
- DIP-epsilon (Dpr-interacting protein epsilon)
- DIP-eta (Dpr-interacting protein eta)
- DIP-gamma (Dpr-interacting protein gamma)
- DIP-iota (Dpr-interacting protein iota)
- DIP-kappa (Dpr-interacting protein kappa)
- DIP-lambda (Dpr-interacting protein lambda)
- DIP-theta (Dpr-interacting protein theta)
- DIP-zeta (Dpr-interacting protein zeta)
- fipi (factor of interpulse interval)
- Gat (GABA transporter)
- Kif3C (Kinesin family member 3C)
- Lac (Lachesin)
- nAChRbeta1 (nicotinic Acetylcholine Receptor beta1)
- Nmdar1 (NMDA receptor 1)
- Nrg (Neuroglian)
- Ocrl (Oculocerebrorenal syndrome of Lowe)
- orb (oo18 RNA-binding protein)
- orb2 (orb2)
- PICK1 (Protein interacting with C kinase 1)
- Rh7 (Rhodopsin 7)
- RIC-3 (RIC3 acetylcholine receptor chaperone)
- RSG7 (Regulator of G-protein signaling 7)
- SerT (Serotonin transporter)
- SK (small conductance calcium-activated potassium channel)
- sNPF-R (short neuropeptide F receptor)
- stau (staufen)
- Ten-a (Tenascin accessory)
- Ten-m (Tenascin major)
- Trhn (Tryptophan hydroxylase neuronal)
- Trim9 (Tripartite motif containing 9)

Genes annotated directly: located in, IEA (18):
Atg1, bero, CG14995, CG15208, CG43795, crb, Dlic, Dnaaf4, htt, Khc, mys, Ser, Sh, sli, sw, syd, Unc-76, Vap33

GO term: neuron projection
A prolongation or process extending from a nerve cell, e.g. an axon or dendrite.
Identifier: GO:0043005
Synonyms: neuron process; neuron protrusion; neuronal cell projection
Parent terms: is a plasma membrane bounded cell projection
Child terms with annotated genes: axon (303); dendrite (224); stereocilium (3); neuron projection membrane (97); neuron projection terminus (85); neuron spine (8); kinocilium (2); neuron projection branch point (1); dendritic tree (224); photoreceptor cell cilium (1); neuron projection cytoplasm (43); growth cone lamellipodium (1)
